Organism: Homo sapiens
Source: Harmonizome dataset HMDB Metabolites of Enzymes
Set type: metabolite
Association: protein-metabolite associations by manual literature curation
Measurement: association by literature curation

Genes (64):
- CERS5 (ceramide synthase 5)
- LBP (lipopolysaccharide binding protein)
- ASAH1 (N-acylsphingosine amidohydrolase 1)
- SGMS2 (sphingomyelin synthase 2)
- SMPD1 (sphingomyelin phosphodiesterase 1)
- PIGT (phosphatidylinositol glycan anchor biosynthesis class T)
- PIGQ (phosphatidylinositol glycan anchor biosynthesis class Q)
- GBGT1 (globoside alpha-1,3-N-acetylgalactosaminyltransferase 1 (FORS blood group))
- SPHK1 (sphingosine kinase 1)
- PLEKHA8 (pleckstrin homology domain containing A8)
- CERT1 (ceramide transporter 1)
- SMPD3 (sphingomyelin phosphodiesterase 3)
- GALC (galactosylceramidase)
- CERK (ceramide kinase)
- CPTP (ceramide-1-phosphate transfer protein)
- KLRB1 (killer cell lectin like receptor B1)
- PIGW (phosphatidylinositol glycan anchor biosynthesis class W)
- PIGK (phosphatidylinositol glycan anchor biosynthesis class K)
- PIGC (phosphatidylinositol glycan anchor biosynthesis class C)
- CD1E (CD1e molecule)
- ACER1 (alkaline ceramidase 1)
- ACER2 (alkaline ceramidase 2)
- PIGB (phosphatidylinositol glycan anchor biosynthesis class B)
- PIGG (phosphatidylinositol glycan anchor biosynthesis class G (EMM blood group))
- B3GNT5 (UDP-GlcNAc:betaGal beta-1,3-N-acetylglucosaminyltransferase 5)
- PLEKHA8P1 (pleckstrin homology domain containing A8 pseudogene 1)
- CD1D (CD1d molecule)
- SGMS1 (sphingomyelin synthase 1)
- CERS1 (ceramide synthase 1)
- CD1C (CD1c molecule)
- PIGF (phosphatidylinositol glycan anchor biosynthesis class F)
- B3GALT5 (beta-1,3-galactosyltransferase 5)
- GLTP (glycolipid transfer protein)
- PIGO (phosphatidylinositol glycan anchor biosynthesis class O)
- CD1A (CD1a molecule)
- PIGA (phosphatidylinositol glycan anchor biosynthesis class A)
- GLTPD2 (glycolipid transfer protein domain containing 2)
- ENPP7 (ectonucleotide pyrophosphatase/phosphodiesterase 7)
- PIGU (phosphatidylinositol glycan anchor biosynthesis class U)
- PIGZ (phosphatidylinositol glycan anchor biosynthesis class Z (Gwada blood group))
- PIGS (phosphatidylinositol glycan anchor biosynthesis class S)
- GM2A (ganglioside GM2 activator)
- PIGV (phosphatidylinositol glycan anchor biosynthesis class V)
- PIGN (phosphatidylinositol glycan anchor biosynthesis class N)
- PIGP (phosphatidylinositol glycan anchor biosynthesis class P)
- PIGX (phosphatidylinositol glycan anchor biosynthesis class X)
- SGPL1 (sphingosine-1-phosphate lyase 1)
- NSMAF (neutral sphingomyelinase activation associated factor)
- GPAA1 (glycosylphosphatidylinositol anchor attachment 1)
- UGCG (UDP-glucose ceramide glucosyltransferase)
- ASAH2B (N-acylsphingosine amidohydrolase 2B)
- PIGH (phosphatidylinositol glycan anchor biosynthesis class H)
- PIGM (phosphatidylinositol glycan anchor biosynthesis class M)
- PIGY (phosphatidylinositol glycan anchor biosynthesis class Y)
- ABCA7 (ATP binding cassette subfamily A member 7)
- UGT8 (UDP glycosyltransferase 8)
- SMPD4 (sphingomyelin phosphodiesterase 4)
- GBA1 (glucosylceramidase beta 1)
- CD1B (CD1b molecule)
- ASAH2 (N-acylsphingosine amidohydrolase 2)
- GBA2 (glucosylceramidase beta 2)
- PIGL (phosphatidylinositol glycan anchor biosynthesis class L)
- NPC2 (NPC intracellular cholesterol transporter 2)
- SMPD2 (sphingomyelin phosphodiesterase 2)

Gene set: Cer(d18:0/26:1(17Z))
Link: http://www.hmdb.ca/metabolites/HMDB11772
